Organism: Homo sapiens
Source: Orphanet rare diseases and associated genes

Associated genes (1):
- SCN4A (sodium voltage-gated channel alpha subunit 4): disease-causing germline mutation(s) (gain of function), PMID:20301669 PMID:17395131

Disease: Hyperkalemic periodic paralysis
A rare muscle disorder characterized by episodic attacks of muscle weakness associated with an increase in serum potassium concentration.
Identifier: ORPHA:682
Parent terms: is a Neurological muscular channelopathy due to a genetic sodium channel defect; is a Genetic periodic paralysis; is a Periodic paralysis
